Apoptosis drivers, FerrDb: gene and evidence
Organism: Homo sapiens
Each line gives the evidence, then the gene.

GOBP: positive regulation of apoptotic process [PRKCD promotes Apoptosis; go] -> PRKCD
GOBP: positive regulation of apoptotic process [EEF1A2 promotes Apoptosis; go] -> EEF1A2
GOBP: positive regulation of apoptotic process [P2RX7 promotes Apoptosis; go] -> P2RX7
GOBP: positive regulation of apoptotic process [TOP2A promotes Apoptosis; go] -> TOP2A
GOBP: positive regulation of apoptotic process [CTSK promotes Apoptosis; go] -> CTSK
GOBP: positive regulation of apoptotic process [ATP2A2 promotes Apoptosis; go] -> ATP2A2
GOBP: positive regulation of apoptotic process [CSRNP3 promotes Apoptosis; go] -> CSRNP3
GOBP: positive regulation of apoptotic process [APBB2 promotes Apoptosis; go] -> APBB2
GOBP: positive regulation of apoptotic process [BMP7 promotes Apoptosis; go] -> BMP7
GOBP: positive regulation of apoptotic process [ING5 promotes Apoptosis; go] -> ING5
GOBP: positive regulation of apoptotic process [ADIPOQ promotes Apoptosis; go] -> ADIPOQ
GOBP: positive regulation of apoptotic process [NF1 promotes Apoptosis; go] -> NF1
GOBP: positive regulation of apoptotic process [STPG1 promotes Apoptosis; go] -> STPG1
GOBP: positive regulation of apoptotic process [TGM2 promotes Apoptosis; go] -> TGM2
GOBP: positive regulation of apoptotic process [MAP3K9 promotes Apoptosis; go] -> MAP3K9
GOBP: positive regulation of apoptotic process [PIAS4 promotes Apoptosis; go] -> PIAS4
GOBP: positive regulation of apoptotic process [TBX20 promotes Apoptosis; go] -> TBX20
GOBP: positive regulation of apoptotic process [RAPGEF2 promotes Apoptosis; go] -> RAPGEF2
GOBP: positive regulation of apoptotic process [MOAP1 promotes Apoptosis; go] -> MOAP1
GOBP: positive regulation of apoptotic process [GPLD1 promotes Apoptosis; go] -> GPLD1
GOBP: positive regulation of apoptotic process [NGFR promotes Apoptosis; go] -> NGFR
GOBP: positive regulation of apoptotic process [INPP5D promotes Apoptosis; go] -> INPP5D
GOBP: positive regulation of apoptotic process [CASP10 promotes Apoptosis; go] -> CASP10
GOBP: positive regulation of apoptotic process [CAPN10 promotes Apoptosis; go] -> CAPN10
GOBP: positive regulation of apoptotic process [C1QBP promotes Apoptosis; go] -> C1QBP
